Hypoplasminogenemia
Homo sapiens, Orphanet rare diseases and associated genes

A rare multi-system disease characterized by markedly impaired extracellular fibrinolysis leading to the formation of ligneous (fibrin-rich) pseudomembranes on mucosae.

Identifier: ORPHA:722
Parent terms: is a Rare genetic disorder with conjunctival involvement as a major feature; is a Rare hemorrhagic disorder due to a constitutional coagulation factors defect; is a Rare genetic systemic or rheumatologic disease; is a Rare disorder with conjunctival involvement as a major feature; is a Rare systemic disease

Associated genes (1):
- PLG (plasminogen): disease-causing germline mutation(s), PMID:16849641
